Compound: PD216844
Species: Homo sapiens
Database: Probes & Drugs

Targets (4):
- ADRA2A (adrenoceptor alpha 2A): biochemical pActivity 6.17
- ADRA2B (adrenoceptor alpha 2B): biochemical pActivity 6.17
- ADRA2C (adrenoceptor alpha 2C): biochemical pActivity 6.17
- PNMT (phenylethanolamine N-methyltransferase): biochemical pActivity 4.62
